Set: NON RARE IN EUROPE: Psoriatic arthritis ORPHA:40050
Species: Homo sapiens
Database: Enrichr library Orphanet Augmented 2021
Set type: genes associated with a disease
Resource: http://www.orphadata.org/

Genes (101):
PARVG, ITGAL, CD86, LTA, NFKBID, CD48, GBP5, IL2RA, NFKBIA, LPXN, TNFSF14, RASSF5, GPR65, P2RY10, LSP1, HCST, S1PR4, DAPP1, TNFAIP3, CD300A, VAV1, WAS, NCKAP1L, PSTPIP1, TBX21,
CCL4, CXorf65, TRAF3IP3, DOK2, TAGAP, TIPE2, CD37, CORO1A, ARHGAP9, TNFRSF4, CD53, NCF4, CTSS, LCP1, CD69, ALOX5AP, BATF, LTB, IL10RA, NKG7, PTPN6, TASL, SLAMF7, CCL3L3, PLEK,
SASH3, RASAL3, GPSM3, CYTIP, CXCR3, JAML, SLAMF1, CCL3, GPR183, MEI1, GPR132, CCL4L2, FGR, IRF1, CCR7, TMC8, PTPN7, BCL2A1, PIK3R5, NOD2, IL12RB1, APOBR, CD244, TNFSF8, CD52,
MYO1G, LCP2, PTPRC, NCF1C, ARHGAP30, CEACAM21, CCR5, IKZF1, FERMT3, NCF1, GMFG, ITGB7, SAMSN1, BIN2, NCF1B, CLECL1, LAPTM5, CCL5, ITGB2, SNX20, IL2RG, HCLS1, CYTH4, TNF, STX11,
OSM
